# CLCC1 IDG ionchannel ARCHS4 coexpression

Organism: Homo sapiens
Source: Enrichr library ARCHS4 IDG Coexp
Set type: genes whose expression correlates most with the named gene across public RNA-seq samples
Resource: http://amp.pharm.mssm.edu/archs4

Genes (299):
AC005086.2, AC009967.3, AC016712.1, AC025335.1, AC073065.3, AC110926.4, AC156455.2, ADAMTSL3, ADGRB3, AFG2A, AKAP9, AMD1P4, ANKRD36B, AP005901.1, AP006285.1, AP006285.2, AP4S1, APOLD1, APOOL, ARPIN, ATF1, ATP1A4, BCL2L14, BNIP3P28, BRD8,
C15orf40, C1orf167, C2CD3, C2orf81, C2orf92, C4orf36, CA5A, CADM1, CARD14, CCDC150, CCDC38, CCL28, CCPG1, CDK10, CDKL5, CEACAM22P, CENPK, CFAP221, CFAP74, CFAP97D1, CGAS, CHAF1B, CHRNA7, CHST12, CLGN,
CMB9-22P13.1, CMC2, CNKSR3, COQ6, CRACR2A, CRPPA, CSNK1A1, CTC-539A10.7, CTD-2521M24.4, CTD-3105H18.14, CTD-3105H18.18, DHODH, DYDC1, EDRF1, EFCAB11, EID2B, ELOCP33, EML1, ENOX1, EPB41L4A, ERCC4, EXO5, FAM153CP, FAM177A1, FAM221A,
FAM228B, FAM9B, FBXL18, FGF22, FNBP1P1, FRMD1, GEMIN6, GJA4, GNRHR2, GOLGA3, GPR155, GRAMD4P3, GS1-466O4.2, GTF2H2, GTF2IRD2, GYG2P1, HCAR1, HERC2P4, HERC2P5, HERC2P8, HLA-V, HSP90AB7P, HSPA4L, HSPE1P10, IGHVII-30-43,
IHO1, ITGA8, ITM2A, IZUMO2, KCNG4, KCTD19, KIN, KIR3DX1, KLHL33, KPNA5, KRT26, LMX1B, LPAL2, LRRC37A5P, LRRC57, LRRN4CL, LYPD5, LYRM4, MCF2L2, MED15P9, METTL2B, MFSD12, MGC2752, MINAR2, MMS22L,
MOCS3, MPPE1, MPV17L, MRLN, MRPS17P1, MSH5, MTHFD2P1, MTND2P12, MTO1, MYCBPAP, NATD1, NBR2, NDUFV3, NEK5, NKAP, NMNAT1, NPFFR1, NRG4, NSRP1, NUGGC, OLA1P2, OPA3, OR7D2, OR7E94P, ORC4,
ORC6, PAAF1, PCBD2, PCDHB11, PCDHB13, PCDHGA5, PCDHGA6, PDE12, PDE4C, PEX26, PHACTR4, PIWIL1, PKD1L2, PKD2L2, PLA2G4C, PNPO, POLN, PPFIBP1, PRR11, PRXL2C, PTEN, PTH2R, RAD54L2, RALGPS1, RASGRP3,
RBM43, RNF216P1, RO60, RP1-217P22.2, RP1-34L19.1, RP11-1029F8.1, RP11-119H12.1, RP11-153I24.5, RP11-229P13.2, RP11-252A24.2, RP11-266I3.1, RP11-270M14.1, RP11-290L7.3, RP11-299L17.1, RP11-307A17.2, RP11-318G8.2, RP11-331G2.6, RP11-333E13.4, RP11-457M11.6, RP11-475E11.9, RP11-534L20.4, RP11-617J18.1, RP11-674I16.1, RP11-722G7.1, RP11-77H9.1,
RP11-791G16.2, RP5-1000K24.2, RP9P, RPGRIP1L, RPL14P5, RPL21P123, RPP14, RPS27P25, RPS6KA5, RSPH3, RWDD2A, SBF2, SENP7, SERF1A, SFT2D2, SHROOM4, SLC25A16, SLC25A34, SLC30A2, SLC33A1, SLC35E3, SLC36A2, SPACA6, SPC24, SPC25,
SPIRE2, SPRYD4, SRARP, SULT1C4, SYN3, SYNJ2BP, TAF1L, TBC1D8B, TCEAL1, TCEANC2, TCTN2, THAP5, TLCD2, TMEM116, TMEM192, TMEM213, TMEM266, TMEM68, TMEM78, TOR1AIP2, TP53AIP1, TRIM16L, TRIM41, TSPYL1, UBXN2A,
UQCC3, UQCRHL, USHBP1, USP8, XPNPEP3, YIPF4, YWHAQP5, ZBTB25, ZBTB8A, ZBTB8B, ZC3H10, ZDHHC8BP, ZIK1P1, ZKSCAN3, ZNF154, ZNF169, ZNF208, ZNF225, ZNF26, ZNF268, ZNF283, ZNF321P, ZNF382, ZNF442, ZNF506,
ZNF554, ZNF556, ZNF562, ZNF566, ZNF568, ZNF583, ZNF620, ZNF621, ZNF639, ZNF66, ZNF662, ZNF665, ZNF713, ZNF726, ZNF766, ZNF774, ZNF776, ZNF791, ZNF8, ZNF812P, ZNF814, ZNF829, ZNF891, ZNF99
